GPATCH2L (Homo sapiens): relations recorded in curated interaction databases

GPATCH2L interacts with A2ML1 (IntAct/BioGRID) [PMID 28514442, 33961781]; APP (BioGRID) [PMID 21244100]; BATF3 (IntAct/BioGRID) [PMID 32296183]; CARD10 (IntAct/BioGRID) [PMID 32296183]; CCDC33 (BioGRID) [PMID 25416956]; CDK11A (BioGRID) [PMID 36736316]; CDK11B (BioGRID) [PMID 36736316]; CDK12 (BioGRID) [PMID 36736316]; CDSN (IntAct/BioGRID) [PMID 28514442, 33961781]; CEP70 (IntAct/BioGRID) [PMID 25416956]; CHCHD2 (BioGRID) [PMID 33961781]; CSNK2A1 (IntAct/BioGRID) [PMID 28514442, 32296183, 32707033, 33961781, 35271311, 36736316]; CSNK2A2 (IntAct/BioGRID) [PMID 26186194, 28514442, 32707033, 33961781, 35271311, 36736316]; CSNK2A3 (BioGRID) [PMID 36736316]; CSNK2B (BioGRID) [PMID 33961781, 35271311]; CYSRT1 (IntAct/BioGRID) [PMID 32296183]; DIP2A (IntAct/BioGRID) [PMID 25416956]; DSP (BioGRID) [PMID 33961781]; FGFR3 (IntAct) [PMID 32814053]; HSF2BP (IntAct/BioGRID) [PMID 32296183]; JUP (IntAct/BioGRID) [PMID 28514442, 33961781]; KAT5 (IntAct) [PMID 32814053]; KDM1A (IntAct/BioGRID) [PMID 23455924]; KRT40 (IntAct/BioGRID) [PMID 25416956]; KRTAP10-9 (IntAct/BioGRID) [PMID 25416956].
GPATCH2L interacts with KRTAP4-12 (IntAct/BioGRID) [PMID 25416956]; LMO1 (IntAct/BioGRID) [PMID 32296183]; LMO3 (IntAct/BioGRID) [PMID 32296183, 32814053]; LZTS2 (IntAct/BioGRID) [PMID 25416956]; MAB21L3 (IntAct/BioGRID) [PMID 32296183]; MDFI (IntAct/BioGRID) [PMID 25416956, 32296183]; MEOX2 (IntAct/BioGRID) [PMID 25416956, 32296183]; NAA10 (IntAct/BioGRID) [PMID 32296183]; NDUFB7 (IntAct/BioGRID) [PMID 32296183]; NEFH (IntAct/BioGRID) [PMID 28514442, 33961781]; PDLIM7 (IntAct/BioGRID) [PMID 32296183]; PKP1 (BioGRID) [PMID 33961781]; PLAGL2 (IntAct/BioGRID) [PMID 32296183]; PLBD1 (IntAct/BioGRID) [PMID 28514442, 33961781]; PNMA2 (IntAct/BioGRID) [PMID 32296183]; POF1B (IntAct/BioGRID) [PMID 28514442, 33961781]; PPIA (IntAct) [PMID 32814053]; PPIB (IntAct) [PMID 32814053]; PRDM14 (IntAct/BioGRID) [PMID 25416956, 32296183]; PRMT1 (IntAct/BioGRID) [PMID 23455924]; PRMT8 (IntAct/BioGRID) [PMID 23455924]; PSME3 (IntAct/BioGRID) [PMID 32296183]; RBM11 (IntAct/BioGRID) [PMID 32296183]; RBPMS (IntAct/BioGRID) [PMID 25416956]; S100A9 (BioGRID) [PMID 33961781].
GPATCH2L interacts with SERPINB2 (IntAct/BioGRID) [PMID 28514442, 33961781]; SERPINB8 (IntAct/BioGRID) [PMID 28514442, 33961781]; SETDB1 (IntAct) [PMID 32814053]; SPRED1 (IntAct) [PMID 32814053]; STK17A (BioGRID) [PMID 36736316]; STK17B (BioGRID) [PMID 36736316]; SUV39H1 (IntAct/BioGRID) [PMID 23455924]; TGM1 (BioGRID) [PMID 33961781]; THAP1 (IntAct/BioGRID) [PMID 25416956, 32296183]; TLE5 (IntAct/BioGRID) [PMID 32296183]; TRIB3 (IntAct/BioGRID) [PMID 32296183]; TRIM41 (IntAct/BioGRID) [PMID 25416956, 32296183]; TSC1 (IntAct) [PMID 32814053]; TSPYL1 (BioGRID) [PMID 32296183]; TULP3 (IntAct/BioGRID) [PMID 23414517]; TYMP (IntAct/BioGRID) [PMID 28514442, 33961781]; XPO1 (BioGRID) [PMID 26673895]; YWHAG (IntAct) [PMID 32814053]; ZBTB48 (IntAct/BioGRID) [PMID 25416956]; ZBTB8A (IntAct/BioGRID) [PMID 25416956]; ZNF165 (IntAct/BioGRID) [PMID 25416956]; ZNF263 (IntAct/BioGRID) [PMID 25416956, 32296183]; ZNF398 (IntAct/BioGRID) [PMID 25416956, 31515488]; ZNF408 (IntAct/BioGRID) [PMID 25416956]; ZNF473 (IntAct/BioGRID) [PMID 25416956, 31515488].
GPATCH2L interacts with ZNF526 (IntAct/BioGRID) [PMID 32296183]; ZNF547 (IntAct/BioGRID) [PMID 32296183]; ZNF837 (IntAct/BioGRID) [PMID 32296183].